Organism: Homo sapiens
Source: Enrichr library DisGeNET
Set type: genes associated with a disease
Resource: https://www.disgenet.org

Genes (13):
BRAF, DCT, KIT, TYRP1, CAV1, PTH, RAB7A, RAB8A, TYR, RAB7B, PMEL, CTSB, NQO1

Gene list: Amelanotic Skin Melanoma
